Gene set: PMC4805855-mmc4.xlsx-RIPK4 interactome-Unnamed 25 RIPK4
Species: Homo sapiens
Database: Enrichr library Rummagene kinases
Study: PMC4805855
Set type: gene sets mined from supplementary tables of open-access papers
Resource: https://rummagene.com/

Genes (290):
ABCD3 ABCE1 ACLY AFG3L2 AGK AGPS AIFM1 AK2 AKAP12 ALG1 ALG1L2 AMBRA1 ARAF ARMC5 ARMCX5 ARMCX5-GPRASP2 ATAD3A ATAD3B ATAD3C ATP5F1C AURKB BAG2 BAG5 CAD CAND1
CCDC138 CCDC47 CCT2 CCT3 CCT8 CDC37 CDC42EP1 CDC7 CDIPT CDK5RAP1 CDKAL1 CEP78 CIAO2B CLN6 CLPB CNP COPA COPB1 COX20 COXFA4 CPT1A CSNK1A1 CSNK1E CUL1 DDX52
DDX54 DHRS7B DNAJA1 DNAJA2 DNAJA3 DNAJA4 DNAJB1 DNAJB11 DNAJB12 DNAJB14 DNAJB6 DNAJC7 DPM1 ECD ECI2 ECT2 EDEM3 EMD ERAL1 ERBIN ESS2 ESYT2 EXOC2 FAF2 FAR1
FARP1 FARP2 FARSA FBXW11 FECH FKBP5 FKBP8 FLII GART GBA1 GBF1 GCN1 GLA GLG1 GPC3 GPC4 GPRASP2 GTF2I GTF3C3 GTPBP6 HADHA HADHB HAX1 HELLS HIF1AN
HIGD1A HIGD2A HIGD2B HNRNPK HSP90AA1 HSP90AA4P HSPA1A HSPA4 HSPA4L HSPA8 HSPB1 HSPD1 HUWE1 IKBKG ILK IPO4 IQGAP3 IQSEC1 IRAK1 IRS4 JAGN1 JPH1 KANK2 KATNAL2 KLC1
KSR1 LEMD3 LPCAT1 LRBA LRRC41 LRRC59 MADD MAGED1 MAP7D3 MAPKAP1 MDN1 METAP2 MIA3 MICOS13 MLF2 MRPL23 MRPL48 MT-CO2 MTHFD1 MTHFD1L MTPAP MTR NAA16 NAP1L1 NCAPD3
NDUFA10 NDUFA8 NDUFA9 NDUFAF4 NDUFB10 NDUFB4 NF2 NFXL1 NOB1 NUP133 OSBPL8 P4HA1 PAF1 PELO PFAS PFKM PHLDB3 PIK3R1 PIK3R3 PIK3R4 PISD PJA2 POLE POLR1C POLR2B
POLR3B PPP2R1A PPP5C PPP6C PPP6R1 PRDX3 PRKCD PRKCH PRKCI PRKDC PRR14L PRTG PSMB2 PSMC2 PTGES3 PTOV1 PURB RADX RAF1 RB1CC1 RBX1 RCC1 RFC5 RHOT2 RICTOR
RIPK4 RPAP3 RPLP1 RPLP2 RPS27 RPS27L RTEL1 SAMHD1 SCFD1 SCO1 SCO2 SDC2 SDC4 SDF2L1 SDF4 SEC16A SEC61B SENP1 SERPINA7 SFXN2 SFXN4 SKP1 SLC16A1 SLC25A1 SLC25A12
SLC25A13 SLC25A21 SLC25A22 SLC25A3 SLC25A5 SLC27A4 SLC35E1 SMC1A SMC3 SMG5 SMG7 SMTN SQSTM1 SRPRA SSR4 STIP1 STK3 STUB1 TARS1 TBL2 TCF25 TECR TFB1M TIMM17A TIMM50
TMEM201 TMPO TOMM70 TP53 TPTEP2-CSNK1E TRAFD1 TSC2 TTK TUBA1B TUBB TUBB2A TUBB2B TUBB3 TUBB4A TUBB4B TUBB6 TUBGCP2 TUBGCP6 TYK2 UBA1 UBE3C UBL4A UCHL5 UQCRC2 VPS4A
VWA8 WDR48 WDR6 XPO1 XPOT YME1L1 YWHAB YWHAE YWHAH YWHAQ YWHAZ ZNF281 ZNF469 ZNF507 ZNRD2
